Organism: Xenopus tropicalis
Source: Alliance of Genome Resources disease annotations
Further genes annotated only to more specific terms: 1732
Evidence codes: IEA electronic annotation

Associated genes (4):
- apoa1 (apolipoprotein A-I): implicated via orthology, IEA based on APOA1 (Hsa)
- fgfr3 (fibroblast growth factor receptor 3 (achondroplasia, thanatophoric dwarfism)): implicated via orthology, IEA based on Fgfr3 (Mmu)
- XB5857568 (provisional ortholog of apolipoprotein A1): implicated via orthology, IEA based on APOA1 (Hsa)
- znf462 (zinc finger protein 462): implicated via orthology, IEA based on ZNF462 (Hsa)

Disease: autosomal dominant disease
An autosomal genetic disease that is characterized by the presence of one disease-associated mutation of a gene which is sufficient to cause the disease.
Identifier: DOID:0050736
Parent terms: is a autosomal genetic disease
Child terms with annotated genes: idiopathic pulmonary fibrosis (47); lacrimoauriculodentodigital syndrome 1 (2); Hailey-Hailey disease (4); multiple endocrine neoplasia type 2A (2); Andersen-Tawil syndrome (1); Frasier syndrome (1); pachyonychia congenita (3); campomelic dysplasia (1); Loeys-Dietz syndrome (7); Costello syndrome (3); Carney complex (2); monilethrix (1); maturity-onset diabetes of the young (19); Charcot-Marie-Tooth disease type 3 (4); congenital adrenal insufficiency (1); familial medullary thyroid carcinoma (2); Ullrich congenital muscular dystrophy (3); autosomal dominant nonsyndromic deafness (74); ADULT syndrome (1); acrokeratosis verruciformis (1); advanced sleep phase syndrome (7); hereditary systemic amyloidosis 2 (4); hereditary systemic amyloidosis 1 (1); Cowden syndrome 1 (1); Bart-Pumphrey syndrome (1); Beare-Stevenson cutis gyrata syndrome (1); Birk-Barel syndrome (1); Birt-Hogg-Dube syndrome (2); brachydactyly-syndactyly syndrome (1); branchiooculofacial syndrome (1); Brooke-Spiegler syndrome (1); polycystic liver disease (9); spastic ataxia 1 (1); paraganglioma (11); juvenile polyposis syndrome (15); proximal symphalangism (2); tarsal-carpal coalition syndrome (1); multiple cutaneous and mucosal venous malformations (1); multiple synostoses syndrome (4); familial encephalopathy with neuroserpin inclusion bodies (4); Muckle-Wells syndrome (4); Townes-Brocks syndrome (5); autosomal dominant hypophosphatemic rickets (2); visceral heterotaxy 2 (2); Charcot-Marie-Tooth disease axonal type 2JJ (1); myofibrillar myopathy 13 with rimmed vacuoles (1); congenital disorder of glycosylation type IIw (1); developmental and epileptic encephalopathy 112 (1); developmental and epileptic encephalopathy 114 (1); developmental and epileptic encephalopathy 120 (1); popliteal pterygium syndrome (4); autosomal dominant tubulointerstitial kidney disease (12); Timothy syndrome (3); amyotrophic lateral sclerosis type 1 (9); autosomal dominant intellectual developmental disorder (144); Rapp-Hodgkin syndrome (1); autosomal dominant sideroblastic anemia 4 (1); acromelic frontonasal dysostosis (1); microcephaly with or without chorioretinopathy, lymphedema, or mental retardation (1); Kleefstra syndrome 1 (2)
